# SETDB1 human tf ARCHS4 coexpression

Organism: Homo sapiens
Source: Enrichr library ARCHS4 TFs Coexp
Set type: genes whose expression correlates most with the named gene across public RNA-seq samples
Resource: http://amp.pharm.mssm.edu/archs4

Genes (299):
ADAR, AHSA2P, AKAP8L, AKT1, AKT2, ANAPC1, ANAPC2, ANP32A, APH1A, ARHGEF2, ARID1A, ASXL1, ATXN2L, ATXN7, ATXN7L3, AXIN1, BAG6, BAZ2A, BCOR, BLTP2, BRD2, BRIP1, CABIN1, CAD, CAPN15,
CBX2, CBX8, CCAR2, CCDC88C, CCNL2, CCNT1, CDK12, CDK5RAP3, CERS2, CHD3, CHD4, CHD8, CHERP, CICP14, CIZ1, CLASRP, CLK2, CLUH, CMTR1, CNOT1, CNOT3, CPSF1, CPSF7, CREBZF, CSDE1,
CSK, CSNK1G2, CTDSP2, CUL9, DAZAP1, DCAF15, DCAF8, DDB1, DDX11, DDX17, DDX23, DDX39B, DDX42, DENND4B, DHX38, DHX9, DIAPH1, DIDO1, DLST, DNM2, DOT1L, DUS1L, EDC4, EEF1G, EEF2,
EIF3B, EIF4B, EIF4G1, EML3, ENGASE, EP300, EWSR1, EXOC7, FAM193B, FAM53B, FBRS, FBRSL1, FBXL19, FNBP4, FOXK2, FUS, GAK, GATAD2A, GCN1, GGA3, GIGYF1, GOLGA2P7, GRK2, GSE1, GTF2I,
GTF3C1, GTPBP2, HCFC1, HDAC10, HDGF, HIRA, HNRNPL, HNRNPU, HNRNPUL1, HTT, HUWE1, ILF3, INCENP, INO80E, INPPL1, INTS1, INTS3, KAT8, KDM1A, KDM2A, KDM3B, KDM4B, KDM5C, KHDC4, KHSRP,
KMT2B, KMT2D, LDB1, LENG8, LMNB1, LRCH4, LSM14B, MAML1, MAN2C1, MAZ, MBD6, MCM3AP, MDC1, MED12, MED13, MED13L, MED25, MEN1, MLLT6, MOGS, MTA1, MTA2, MTOR, MYBBP1A, MYO19,
NBEAL2, NDOR1, NEURL4, NOP9, NPLOC4, NR2C2, NSD1, NSD2, NSUN5P1, NUFIP2, NUMA1, NUP153, NUP188, NUP205, NUP210, OGT, PACS1, PBX2, PCF11, PCNX3, PDCD11, PHF12, PIEZO1, PILRB, PIP5K1A,
PKN1, PLCG1, POLE, POLG, POM121, PPM1G, PPP6R1, PREX1, PRKDC, PRPF19, PRPF8, PRR12, PRRC2A, PRRC2B, PTBP1, QSOX2, RABL6, RBM33, RCC2, RCOR1, RECQL4, REPIN1, REXO1, RFX5, RGL2,
RNF169, RNF40, RNF44, RPL23AP42, RPL4, RPL7A, RPRD2, RPS17, RPTOR, SCAP, SCRIB, SEC16A, SENP3, SETD1A, SETD1B, SETD5, SF1, SF3A2, SF3B2, SF3B3, SFPQ, SFSWAP, SIN3B, SLC12A9, SLC9A8,
SMARCA4, SMARCC2, SMARCD1, SMARCD2, SMCR8, SMG1, SMG5, SNAPC4, SNRNP200, SNRNP70, SP1, SP3, SPEN, SRCAP, SRRM2, SRRT, STAT5B, STRN4, SUGP2, SUPT6H, SYMPK, SYNGAP1, TAF15, TAF4, TAOK2,
TASOR2, TBC1D9B, TCF20, TCF3, TICRR, TMEM259, TNRC18, TOP3A, TPR, TRAPPC10, TRIM28, TRRAP, TUBGCP6, TYK2, TYRO3P, U2AF2, UBAP2L, UBR4, UBR5, UBTF, ULK1, UPF1, URB1, USP19, USP24,
USP32, WASH5P, WASH6P, WDR26, WDR6, XPO5, XPO6, YBX1, ZBTB12, ZC3H11A, ZMIZ2, ZNF217, ZNF276, ZNF316, ZNF507, ZNF512B, ZNF592, ZNF598, ZNF609, ZNF646, ZNF687, ZNF740, ZSWIM8, ZZEF1
